Relations of Homo sapiens RASSF5 in curated interaction databases, through Pathway Commons

RASSF5 interacts with ADH6 (IntAct/BioGRID) [PMID 21988832]; AGL (IntAct/BioGRID) [PMID 20562859]; AMOTL2 (IntAct/BioGRID) [PMID 25416956]; APPBP2 (IntAct/BioGRID) [PMID 19060904, 25416956]; ATG16L1 (BioGRID) [PMID 37689310]; BTRC (IntAct/BioGRID) [PMID 25217643, 25416956, 26871637, 31515488]; CDK3 (BioGRID) [PMID 36736316]; CIAO1 (BioGRID) [PMID 37689310]; ERP44 (IntAct/BioGRID) [PMID 20562859]; FLNC (IntAct/BioGRID) [PMID 20562859]; GABARAP (IntAct) [PMID 20562859]; GABARAPL1 (IntAct) [PMID 20562859]; GABARAPL2 (IntAct) [PMID 20562859]; GFAP (IntAct) [PMID 32814053]; HIPK1 (IntAct/BioGRID) [PMID 22173032]; HNF4A (BIND) [PMID 14988562]; HRAS (IntAct/DIP/BioGRID/HPRD) [PMID 9488663, 18596699, 24441586, 24722188]; HTT (IntAct) [PMID 32814053]; ITCH (BioGRID) [PMID 23538446, 32690868]; JPH3 (IntAct) [PMID 32814053]; KCTD12 (IntAct/BioGRID) [PMID 20562859]; KPNB1 (BioGRID) [PMID 23538446]; KRAS (BioGRID/HPRD) [PMID 11857081]; KRT40 (IntAct/BioGRID) [PMID 25416956]; KRTAP4-2 (IntAct/BioGRID) [PMID 25416956].
RASSF5 interacts with LSM7 (IntAct/BioGRID) [PMID 21988832]; MAP1B (IntAct/BioGRID) [PMID 20562859, 24366813]; MAP1LC3A (IntAct/BioGRID) [PMID 20562859]; MAP1LC3B (IntAct/BioGRID) [PMID 20562859, 31006538]; MAP1LC3C (IntAct) [PMID 20562859]; MAP1S (IntAct/BioGRID) [PMID 20562859, 24366813, 25416956]; MDM2 (IntAct/BioGRID) [PMID 22173032]; MECP2 (IntAct) [PMID 32814053]; MOB1A (IntAct/BioGRID) [PMID 24255178, 37536630]; MOB1B (IntAct/BioGRID) [PMID 24255178, 37536630]; MRAS (BioGRID/HPRD) [PMID 11857081]; MYLIP (IntAct/BioGRID) [PMID 25416956, 31515488]; NAA40 (BioGRID) [PMID 33916271]; NDUFV2 (IntAct) [PMID 32814053]; NRAS (HPRD) [PMID 9488663]; PFN1 (BioGRID) [PMID 34079125]; RABIF (IntAct/BioGRID) [PMID 21516116, 25416956]; RALA (HPRD) [PMID 9488663]; RAP1A (IntAct) [PMID 12845325, 15569673]; RAP1B (IntAct/BioGRID/HPRD) [PMID 9488663, 25416956]; RAP2A (BioGRID/HPRD) [PMID 11857081]; RAP2B (IntAct/BioGRID) [PMID 25416956]; RASSF1 (IntAct/BioGRID/HPRD) [PMID 11857081, 20920251, 24981860, 32690868]; RASSF2 (IntAct/BioGRID) [PMID 11857081, 20920251, 24981860, 25416956]; RASSF4 (IntAct) [PMID 20920251].
RASSF5 interacts with REL (IntAct/BioGRID) [PMID 25416956]; RRAS (BioGRID/HPRD) [PMID 11857081]; RRAS2 (HPRD) [PMID 11857081]; SAV1 (IntAct/BioGRID) [PMID 20920251, 24981860]; SMAD4 (IntAct/BioGRID) [PMID 25416956, 25502805, 31515488]; STK3 (IntAct/DIP/BioGRID) [PMID 16892067, 20562859, 20920251, 21988832, 23455922, 23972470 and 5 more]; STK4 (IntAct/DIP/BioGRID/HPRD) [PMID 11864565, 15109305, 16892067, 17517604, 20562859, 20920251 and 6 more]; TERF2IP (HPRD) [PMID 12845325]; TNFRSF1A (BioGRID) [PMID 32690868]; TRAF1 (IntAct/BioGRID) [PMID 25416956]; TRAF2 (IntAct/BioGRID) [PMID 25416956]; UBQLN1 (IntAct/BioGRID/HPRD) [PMID 16713569, 25416956, 32296183]; UBQLN2 (BioGRID) [PMID 32296183]; VPS28 (IntAct/BioGRID) [PMID 25416956, 26871637].